# anterior segment dysgenesis 3

Organism: Drosophila melanogaster
Source: Alliance of Genome Resources disease annotations
Evidence codes: IEA electronic annotation

An anterior segment dysgenesis that has material basis in heterozygous mutation in the FOXC1 gene on chromosome 6p25.

Associated genes (1):
- croc (crocodile): implicated via orthology, IEA based on FOXC1 (Hsa)

Identifier: DOID:0080608
Synonyms: ASGD3; FOXC1-RELATED ANTERIOR SEGMENT DYSGENESIS; glaucoma iridogoniodysplasia, familial; IGDA; IRID 1; IRID1
Parent terms: is a autosomal dominant disease; is a anterior segment dysgenesis; is a glaucoma
